Organism: Danio rerio
Source: Alliance of Genome Resources disease annotations
Evidence codes: IEA electronic annotation; TAS traceable author statement

Associated genes (5):
- atp7a (ATPase copper transporting alpha): implicated, TAS (j246) PMID:18316734; TAS (vu69) PMID:18316734; TAS (gw71) PMID:29507920; 2 more | implicated via orthology, IEA based on ATP7 (Dme), ATP7A (Hsa), Atp7a (Mmu), CCC2 (Sce), cua-1 (Cel; IEA based on ATP7A (Hsa)
- fbxw11a (F-box and WD repeat domain containing 11a): implicated via orthology, IEA based on slmb (Dme)
- fbxw11b (F-box and WD repeat domain containing 11b): implicated via orthology, IEA based on slmb (Dme)
- atp7b (ATPase copper transporting beta): implicated via orthology, IEA based on ATP7 (Dme), CCC2 (Sce), cua-1 (Cel)
- loxa (lysyl oxidase a): implicated via orthology, IEA based on LOX (Hsa), Lox (Mmu)

Disease: Menkes disease
An inherited disorder of copper metabolism transmitted as an X-linked trait and characterized by the infantile onset of HYPOTHERMIA, feeding difficulties, hypotonia, SEIZURES, bony deformities, pili torti (twisted hair), and severely impaired intellectual development. Defective copper transport across plasma and endoplasmic reticulum membranes results in copper being unavailable for the synthesis of several copper containing enzymes, including PROTEIN-LYSINE 6-OXIDASE; CERULOPLASMIN; and SUPEROXIDE DISMUTASE. Pathologic changes include defects in arterial elastin, neuronal loss, and gliosis. (From Menkes, Textbook of Child Neurology, 5th ed, p125)
Identifier: DOID:1838
Synonyms: congenital hypocupremia; congenital hypocupremias; copper transport disease; kinky hair disease; kinky hair diseases; kinky hair syndrome
Parent terms: is a syndrome; is a hair disease; is a metal metabolism disorder; is a Metabolic Brain Diseases, Inborn; is a X-Linked Intellectual Developmental Disorders
